Transcription factor: MYB77 (AT3G50060) (part 3 of 6)
Species: Arabidopsis thaliana
Database: AGRIS AtRegNet

DAP-seq targets, PMID 27203113, continued:
AT3G05150, AT3G05152, AT3G05155, AT3G05160, AT3G05165, AT3G05170, AT3G05180, AT3G05190, AT3G05193, AT3G05220, AT3G05230, AT3G05250, AT3G05260, AT3G05270, AT3G05300, AT3G05390, AT3G05400, AT3G05440, AT3G05450, AT3G05470, AT3G05550, AT3G05560, AT3G05570, AT3G05610, AT3G05620,
AT3G05625, AT3G05640, AT3G05670, AT3G05675, AT3G05685, AT3G05730, AT3G05746, AT3G05760, AT3G05770, AT3G05900, AT3G05905, AT3G05936, AT3G05940, AT3G05950, AT3G05975, AT3G05990, AT3G06070, AT3G06130, AT3G06142, AT3G06150, AT3G06160, AT3G06170, AT3G06180, AT3G06210, AT3G06240,
AT3G06335, AT3G06340, AT3G06410, AT3G06440, AT3G06460, AT3G06470, AT3G06520, AT3G06530, AT3G06545, AT3G06570, AT3G06590, AT3G06610, AT3G06630, AT3G06640, AT3G06665, AT3G06680, AT3G06750, AT3G06770, AT3G06778, AT3G06780, AT3G06870, AT3G06880, AT3G06890, AT3G06970, AT3G06980,
AT3G07010, AT3G07025, AT3G07030, AT3G07070, AT3G07080, AT3G07110, AT3G07150, AT3G07170, AT3G07190, AT3G07195, AT3G07200, AT3G07210, AT3G07230, AT3G07250, AT3G07270, AT3G07280, AT3G07290, AT3G07300, AT3G07320, AT3G07340, AT3G07400, AT3G07440, AT3G07460, AT3G07500, AT3G07570,
AT3G07580, AT3G07620, AT3G07760, AT3G07810, AT3G07830, AT3G07870, AT3G07900, AT3G07910, AT3G07950, AT3G08030, AT3G08490, AT3G08505, AT3G08520, AT3G08530, AT3G08570, AT3G08600, AT3G08610, AT3G08620, AT3G08630, AT3G08640, AT3G08650, AT3G08750, AT3G08780, AT3G08820, AT3G08870,
AT3G08885, AT3G08890, AT3G08930, AT3G08980, AT3G09000, AT3G09035, AT3G09060, AT3G09080, AT3G09085, AT3G09100, AT3G09140, AT3G09162, AT3G09200, AT3G09310, AT3G09360, AT3G09385, AT3G09405, AT3G09410, AT3G09450, AT3G09470, AT3G09505, AT3G09550, AT3G09580, AT3G09595, AT3G09690,
AT3G09700, AT3G09735, AT3G09760, AT3G09800, AT3G09830, AT3G09850, AT3G09890, AT3G09960, AT3G09975, AT3G09980, AT3G09990, AT3G10015, AT3G10030, AT3G10040, AT3G10060, AT3G10090, AT3G10116, AT3G10120, AT3G10180, AT3G10185, AT3G10190, AT3G10200, AT3G10210, AT3G10250, AT3G10282,
AT3G10310, AT3G10350, AT3G10405, AT3G10415, AT3G10430, AT3G10439, AT3G10460, AT3G10470, AT3G10540, AT3G10610, AT3G10630, AT3G10680, AT3G10760, AT3G10780, AT3G10790, AT3G10810, AT3G10880, AT3G10930, AT3G10950, AT3G10970, AT3G10990, AT3G11000, AT3G11060, AT3G11100, AT3G11110,
AT3G11120, AT3G11130, AT3G11150, AT3G11160, AT3G11180, AT3G11230, AT3G11250, AT3G11320, AT3G11325, AT3G11370, AT3G11390, AT3G11395, AT3G11402, AT3G11405, AT3G11420, AT3G11460, AT3G11470, AT3G11490, AT3G11560, AT3G11580, AT3G11590, AT3G11591, AT3G11600, AT3G11680, AT3G11690,
AT3G11760, AT3G11770, AT3G11780, AT3G11860, AT3G11870, AT3G11880, AT3G11920, AT3G11930, AT3G11950, AT3G11960, AT3G12020, AT3G12100, AT3G12130, AT3G12170, AT3G12180, AT3G12190, AT3G12320, AT3G12370, AT3G12410, AT3G12420, AT3G12430, AT3G12450, AT3G12460, AT3G12470, AT3G12545,
AT3G12590, AT3G12710, AT3G12760, AT3G12775, AT3G12830, AT3G12835, AT3G12840, AT3G12850, AT3G12860, AT3G12870, AT3G12880, AT3G12900, AT3G12910, AT3G12915, AT3G12950, AT3G12970, AT3G13000, AT3G13010, AT3G13020, AT3G13040, AT3G13120, AT3G13140, AT3G13180, AT3G13190, AT3G13210,
AT3G13224, AT3G13225, AT3G13226, AT3G13227, AT3G13228, AT3G13229, AT3G13240, AT3G13310, AT3G13335, AT3G13350, AT3G13403, AT3G13404, AT3G13410, AT3G13432, AT3G13435, AT3G13480, AT3G13510, AT3G13560, AT3G13590, AT3G13594, AT3G13650, AT3G13660, AT3G13670, AT3G13672, AT3G13677,
AT3G13686, AT3G13690, AT3G13700, AT3G13740, AT3G13770, AT3G13800, AT3G13820, AT3G13840, AT3G13857, AT3G13880, AT3G13898, AT3G13930, AT3G13940, AT3G13950, AT3G13965, AT3G13980, AT3G13990, AT3G14060, AT3G14067, AT3G14075, AT3G14160, AT3G14172, AT3G14185, AT3G14205, AT3G14220,
AT3G14240, AT3G14260, AT3G14280, AT3G14320, AT3G14330, AT3G14380, AT3G14430, AT3G14431, AT3G14452, AT3G14460, AT3G14470, AT3G14475, AT3G14480, AT3G14510, AT3G14520, AT3G14580, AT3G14700, AT3G14740, AT3G14760, AT3G14820, AT3G14840, AT3G14860, AT3G14880, AT3G14890, AT3G14960,
AT3G14970, AT3G15010, AT3G15040, AT3G15090, AT3G15110, AT3G15115, AT3G15120, AT3G15160, AT3G15180, AT3G15200, AT3G15220, AT3G15290, AT3G15310, AT3G15330, AT3G15350, AT3G15356, AT3G15359, AT3G15380, AT3G15440, AT3G15460, AT3G15480, AT3G15518, AT3G15520, AT3G15530, AT3G15536,
AT3G15548, AT3G15570, AT3G15604, AT3G15610, AT3G15670, AT3G15680, AT3G15700, AT3G15710, AT3G15720, AT3G15760, AT3G15810, AT3G15830, AT3G15860, AT3G15890, AT3G15900, AT3G15910, AT3G15920, AT3G15935, AT3G15940, AT3G15970, AT3G16060, AT3G16175, AT3G16210, AT3G16230, AT3G16280,
AT3G16300, AT3G16330, AT3G16350, AT3G16370, AT3G16415, AT3G16510, AT3G16530, AT3G16560, AT3G16590, AT3G16600, AT3G16610, AT3G16660, AT3G16670, AT3G16680, AT3G16710, AT3G16712, AT3G16740, AT3G16750, AT3G16800, AT3G16840, AT3G16850, AT3G16851, AT3G16930, AT3G16940, AT3G16970,
AT3G16990, AT3G17020, AT3G17030, AT3G17050, AT3G17070, AT3G17080, AT3G17090, AT3G17100, AT3G17120, AT3G17130, AT3G17152, AT3G17230, AT3G17290, AT3G17340, AT3G17350, AT3G17365, AT3G17380, AT3G17400, AT3G17410, AT3G17430, AT3G17450, AT3G17490, AT3G17500, AT3G17530, AT3G17540,
AT3G17570, AT3G17580, AT3G17620, AT3G17640, AT3G17715, AT3G17740, AT3G17750, AT3G17800, AT3G17830, AT3G17845, AT3G17890, AT3G17920, AT3G17998, AT3G18020, AT3G18050, AT3G18120, AT3G18145, AT3G18150, AT3G18180, AT3G18190, AT3G18210, AT3G18230, AT3G18250, AT3G18260, AT3G18282,
AT3G18291, AT3G18300, AT3G18310, AT3G18350, AT3G18360, AT3G18362, AT3G18410, AT3G18430, AT3G18450, AT3G18460, AT3G18510, AT3G18530, AT3G18560, AT3G18570, AT3G18600, AT3G18620, AT3G18640, AT3G18670, AT3G18700, AT3G18720, AT3G18760, AT3G18770, AT3G18773, AT3G18777, AT3G18779,
AT3G18800, AT3G18840, AT3G18860, AT3G18870, AT3G18930, AT3G18950, AT3G19002, AT3G19020, AT3G19025, AT3G19030, AT3G19070, AT3G19085, AT3G19120, AT3G19184, AT3G19200, AT3G19230, AT3G19300, AT3G19310, AT3G19330, AT3G19360, AT3G19370, AT3G19390, AT3G19400, AT3G19430, AT3G19440,
AT3G19470, AT3G19500, AT3G19508, AT3G19515, AT3G19520, AT3G19530, AT3G19540, AT3G19550, AT3G19610, AT3G19615, AT3G19663, AT3G19680, AT3G19690, AT3G19780, AT3G19790, AT3G19810, AT3G19850, AT3G19890, AT3G19895, AT3G19910, AT3G19920, AT3G19940, AT3G19970, AT3G19990, AT3G20010,
AT3G20015, AT3G20155, AT3G20180, AT3G20280, AT3G20340, AT3G20362, AT3G20430, AT3G20460, AT3G20557, AT3G20590, AT3G20610, AT3G20620, AT3G20640, AT3G20650, AT3G20680, AT3G20705, AT3G20760, AT3G20790, AT3G20800, AT3G20820, AT3G20850, AT3G20898, AT3G20900, AT3G20920, AT3G20975,
AT3G20978, AT3G20980, AT3G21000, AT3G21030, AT3G21040, AT3G21100, AT3G21140, AT3G21210, AT3G21290, AT3G21295, AT3G21300, AT3G21310, AT3G21330, AT3G21338, AT3G21351, AT3G21380, AT3G21390, AT3G21400, AT3G21410, AT3G21465, AT3G21480, AT3G21481, AT3G21490, AT3G21530, AT3G21570,
AT3G21620, AT3G21650, AT3G21660, AT3G21680, AT3G21690, AT3G21710, AT3G21755, AT3G21770, AT3G21781, AT3G21790, AT3G21805, AT3G21900, AT3G21910, AT3G21920, AT3G21933, AT3G21940, AT3G21970, AT3G21985, AT3G22000, AT3G22010, AT3G22030, AT3G22040, AT3G22053, AT3G22070, AT3G22080,
AT3G22100, AT3G22136, AT3G22142, AT3G22150, AT3G22160, AT3G22180, AT3G22220, AT3G22230, AT3G22240, AT3G22250, AT3G22260, AT3G22270, AT3G22340, AT3G22345, AT3G22410, AT3G22415, AT3G22421, AT3G22430, AT3G22450, AT3G22470, AT3G22490, AT3G22540, AT3G22550, AT3G22560, AT3G22570,
AT3G22600, AT3G22620, AT3G22690, AT3G22723, AT3G22730, AT3G22770, AT3G22800, AT3G22810, AT3G22845, AT3G22870, AT3G22910, AT3G22920, AT3G22945, AT3G22968, AT3G22970, AT3G22980, AT3G23040, AT3G23080, AT3G23090, AT3G23160, AT3G23170, AT3G23200, AT3G23245, AT3G23270, AT3G23300,
AT3G23310, AT3G23320, AT3G23330, AT3G23350, AT3G23360, AT3G23370, AT3G23390, AT3G23420, AT3G23450, AT3G23460, AT3G23480, AT3G23530, AT3G23550, AT3G23600, AT3G23605, AT3G23620, AT3G23650, AT3G23680, AT3G23740, AT3G23750, AT3G23770, AT3G23840, AT3G23880, AT3G23900, AT3G23910,
AT3G23930, AT3G23940, AT3G23960, AT3G24000, AT3G24020, AT3G24070, AT3G24080, AT3G24100, AT3G24120, AT3G24130, AT3G24150, AT3G24180, AT3G24190, AT3G24200, AT3G24210, AT3G24230, AT3G24240, AT3G24260, AT3G24390, AT3G24420, AT3G24460, AT3G24465, AT3G24480, AT3G24490, AT3G24506,
AT3G24518, AT3G24535, AT3G24542, AT3G24600, AT3G24610, AT3G24615, AT3G24640, AT3G24670, AT3G24690, AT3G24715, AT3G24750, AT3G24760, AT3G24840, AT3G24850, AT3G24860, AT3G24927, AT3G25030, AT3G25060, AT3G25150, AT3G25182, AT3G25200, AT3G25240, AT3G25260, AT3G25280, AT3G25400,
AT3G25410, AT3G25470, AT3G25495, AT3G25510, AT3G25545, AT3G25550, AT3G25570, AT3G25572, AT3G25590, AT3G25600, AT3G25630, AT3G25640, AT3G25660, AT3G25670, AT3G25700, AT3G25715, AT3G25719, AT3G25720, AT3G25750, AT3G25790, AT3G25795, AT3G25805, AT3G25810, AT3G25840, AT3G25870,
AT3G25880, AT3G25910, AT3G25970, AT3G26000, AT3G26040, AT3G26050, AT3G26080, AT3G26100, AT3G26110, AT3G26115, AT3G26235, AT3G26265, AT3G26350, AT3G26380, AT3G26390, AT3G26440, AT3G26445, AT3G26480, AT3G26486, AT3G26490, AT3G26510, AT3G26511, AT3G26530, AT3G26539, AT3G26580,
AT3G26590, AT3G26605, AT3G26610, AT3G26612, AT3G26630, AT3G26670, AT3G26700, AT3G26730, AT3G26742, AT3G26747, AT3G26750, AT3G26760, AT3G26775, AT3G26805, AT3G26820, AT3G26880, AT3G26920, AT3G26922, AT3G26930, AT3G26934, AT3G26950, AT3G26990, AT3G27027, AT3G27040, AT3G27095,
AT3G27110, AT3G27140, AT3G27150, AT3G27180, AT3G27200, AT3G27210, AT3G27220, AT3G27250, AT3G27270, AT3G27283, AT3G27290, AT3G27321, AT3G27325, AT3G27327, AT3G27330, AT3G27350, AT3G27360, AT3G27390, AT3G27400, AT3G27410, AT3G27420, AT3G27425, AT3G27450, AT3G27490, AT3G27500,
AT3G27520, AT3G27540, AT3G27570, AT3G27590, AT3G27630, AT3G27680, AT3G27700, AT3G27809, AT3G27825, AT3G27870, AT3G27880, AT3G27884, AT3G27886, AT3G27910, AT3G27950, AT3G27997, AT3G28005, AT3G28020, AT3G28040, AT3G28157, AT3G28170, AT3G28193, AT3G28220, AT3G28260, AT3G28270,
AT3G28280, AT3G28295, AT3G28310, AT3G28350, AT3G28370, AT3G28400, AT3G28412, AT3G28420, AT3G28440, AT3G28460, AT3G28510, AT3G28530, AT3G28540, AT3G28580, AT3G28611, AT3G28630, AT3G28650, AT3G28690, AT3G28720, AT3G28770, AT3G28780, AT3G28800, AT3G28830, AT3G28850, AT3G28855,
AT3G28880, AT3G28900, AT3G28918, AT3G28923, AT3G28945, AT3G28990, AT3G29033, AT3G29036, AT3G29037, AT3G29040, AT3G29070, AT3G29095, AT3G29110, AT3G29120, AT3G29130, AT3G29150, AT3G29152, AT3G29153, AT3G29156, AT3G29170, AT3G29175, AT3G29180, AT3G29185, AT3G29260, AT3G29265,
AT3G29305, AT3G29330, AT3G29420, AT3G29431, AT3G29520, AT3G29560, AT3G29580, AT3G29618, AT3G29630, AT3G29633, AT3G29634, AT3G29636, AT3G29639, AT3G29680, AT3G29725, AT3G29734, AT3G29760, AT3G29767, AT3G29768, AT3G29771, AT3G29773, AT3G29785, AT3G29787, AT3G29788, AT3G29797,
AT3G29820, AT3G29830, AT3G29970, AT3G30120, AT3G30122, AT3G30145, AT3G30160, AT3G30170, AT3G30250, AT3G30280, AT3G30300, AT3G30335, AT3G30345, AT3G30370, AT3G30390, AT3G30391, AT3G30400, AT3G30411, AT3G30415, AT3G30456, AT3G30510, AT3G30520, AT3G30570, AT3G30580, AT3G30680,
AT3G30685, AT3G30700, AT3G30703, AT3G30705, AT3G30712, AT3G30715, AT3G30724, AT3G30733, AT3G30737, AT3G30740, AT3G30742, AT3G30745, AT3G30746, AT3G30750, AT3G30778, AT3G30813, AT3G30834, AT3G30841, AT3G30843, AT3G30852, AT3G30859, AT3G31005, AT3G31023, AT3G31068, AT3G31312,
AT3G31314, AT3G31317, AT3G31365, AT3G31370, AT3G31420, AT3G31422, AT3G31425, AT3G31430, AT3G31440, AT3G31460, AT3G31909, AT3G31915, AT3G31930, AT3G31970, AT3G32029, AT3G32030, AT3G32035, AT3G32036, AT3G32040, AT3G32043, AT3G32047, AT3G32210, AT3G32240, AT3G32250, AT3G32385,
AT3G32387, AT3G32389, AT3G32445, AT3G32465, AT3G32904, AT3G32910, AT3G32917, AT3G32930, AT3G32980, AT3G33055, AT3G33058, AT3G33103, AT3G33157, AT3G33163, AT3G33169, AT3G33215, AT3G33225, AT3G33230, AT3G33494, AT3G33545, AT3G33555, AT3G33575, AT3G36659, AT3G39230, AT3G39935,
AT3G40640, AT3G41979, AT3G42050, AT3G42090, AT3G42110, AT3G42140, AT3G42148, AT3G42150, AT3G42155, AT3G42190, AT3G42200, AT3G42220, AT3G42251, AT3G42256, AT3G42280, AT3G42316, AT3G42390, AT3G42433, AT3G42460, AT3G42472, AT3G42542, AT3G42550, AT3G42553, AT3G42557, AT3G42610,
AT3G42620, AT3G42622, AT3G42630, AT3G42660, AT3G42690, AT3G42711, AT3G42714, AT3G42725, AT3G42726, AT3G42727, AT3G42800, AT3G42803, AT3G42810, AT3G42820, AT3G42830, AT3G42850, AT3G42860, AT3G42900, AT3G42910, AT3G42920, AT3G42935, AT3G42950, AT3G42970, AT3G42980, AT3G43020,
AT3G43050, AT3G43060, AT3G43080, AT3G43090, AT3G43110, AT3G43180, AT3G43240, AT3G43270, AT3G43315, AT3G43390, AT3G43410, AT3G43420, AT3G43425, AT3G43430, AT3G43431, AT3G43510, AT3G43520, AT3G43524, AT3G43540, AT3G43571, AT3G43573, AT3G43580, AT3G43583, AT3G43586, AT3G43590,
AT3G43654, AT3G43660, AT3G43670, AT3G43750, AT3G43826, AT3G43829, AT3G43832, AT3G43833, AT3G43870, AT3G43880, AT3G43890, AT3G43900, AT3G43930, AT3G43950, AT3G43955, AT3G43960, AT3G43970, AT3G43990, AT3G44000, AT3G44080, AT3G44090, AT3G44091, AT3G44093, AT3G44100, AT3G44140,
AT3G44160, AT3G44170, AT3G44190, AT3G44215, AT3G44235, AT3G44240, AT3G44264, AT3G44280, AT3G44326, AT3G44330, AT3G44370, AT3G44390, AT3G44400, AT3G44410, AT3G44440, AT3G44450, AT3G44516, AT3G44570, AT3G44590, AT3G44605, AT3G44610, AT3G44620, AT3G44640, AT3G44700, AT3G44704,
AT3G44705, AT3G44710, AT3G44713, AT3G44718, AT3G44740, AT3G44755, AT3G44770, AT3G44784, AT3G44793, AT3G44805, AT3G44830, AT3G44840, AT3G44850, AT3G44870, AT3G44955, AT3G44960, AT3G44970, AT3G45050, AT3G45070, AT3G45080, AT3G45090, AT3G45093, AT3G45110, AT3G45120, AT3G45180,
AT3G45190, AT3G45200, AT3G45210, AT3G45220, AT3G45230, AT3G45242, AT3G45243, AT3G45252, AT3G45260, AT3G45310, AT3G45380, AT3G45400, AT3G45420, AT3G45430, AT3G45446, AT3G45460, AT3G45470, AT3G45500, AT3G45577, AT3G45620, AT3G45630, AT3G45638, AT3G45660, AT3G45670, AT3G45673,
AT3G45680, AT3G45700, AT3G45710, AT3G45720, AT3G45740, AT3G45750, AT3G45755, AT3G45760, AT3G45770, AT3G45790, AT3G45810, AT3G45830, AT3G45840, AT3G45940, AT3G46050, AT3G46080, AT3G46086, AT3G46110, AT3G46170, AT3G46186, AT3G46206, AT3G46220, AT3G46250, AT3G46260, AT3G46270,
AT3G46280, AT3G46310, AT3G46320, AT3G46345, AT3G46350, AT3G46360, AT3G46370, AT3G46382, AT3G46400, AT3G46410, AT3G46420, AT3G46430, AT3G46450, AT3G46470, AT3G46500, AT3G46570, AT3G46600, AT3G46616, AT3G46658, AT3G46668, AT3G46700, AT3G46710, AT3G46720, AT3G46730, AT3G46770,
AT3G46800, AT3G46810, AT3G46840, AT3G46850, AT3G46870, AT3G46880, AT3G46901, AT3G46950, AT3G46990, AT3G47000, AT3G47010, AT3G47030, AT3G47040, AT3G47050, AT3G47070, AT3G47080, AT3G47090, AT3G47110, AT3G47130, AT3G47140, AT3G47190, AT3G47200, AT3G47210, AT3G47230, AT3G47240,
AT3G47250, AT3G47270, AT3G47330, AT3G47341, AT3G47348, AT3G47370, AT3G47380, AT3G47400, AT3G47410, AT3G47490, AT3G47530, AT3G47560, AT3G47580, AT3G47590, AT3G47610, AT3G47630, AT3G47660, AT3G47680, AT3G47800, AT3G47830, AT3G47840, AT3G47890, AT3G47910, AT3G48020, AT3G48060,
AT3G48080, AT3G48115, AT3G48120, AT3G48180, AT3G48195, AT3G48205, AT3G48208, AT3G48230, AT3G48235, AT3G48240, AT3G48275, AT3G48298, AT3G48344, AT3G48370, AT3G48410, AT3G48420, AT3G48440, AT3G48460, AT3G48480, AT3G48510, AT3G48515, AT3G48540, AT3G48550, AT3G48570, AT3G48620,
AT3G48650, AT3G48660, AT3G48710, AT3G48745, AT3G48760, AT3G48770, AT3G48810, AT3G48830, AT3G48840, AT3G48900, AT3G48940, AT3G48950, AT3G48960, AT3G48970, AT3G48980, AT3G49000, AT3G49050, AT3G49051, AT3G49055, AT3G49060, AT3G49080, AT3G49130, AT3G49140, AT3G49142, AT3G49150,
AT3G49162, AT3G49190, AT3G49200, AT3G49210, AT3G49220, AT3G49230, AT3G49270, AT3G49305, AT3G49307, AT3G49330, AT3G49340, AT3G49350, AT3G49440, AT3G49550, AT3G49610, AT3G49630, AT3G49640, AT3G49650, AT3G49668, AT3G49720, AT3G49725, AT3G49744, AT3G49770, AT3G49790, AT3G49810,
AT3G49820, AT3G49840, AT3G49900, AT3G49910, AT3G49925, AT3G49930, AT3G49950, AT3G49960, AT3G50010, AT3G50020, AT3G50030, AT3G50040, AT3G50050, AT3G50120, AT3G50130, AT3G50140, AT3G50150, AT3G50160, AT3G50170, AT3G50180, AT3G50190, AT3G50200, AT3G50230, AT3G50280, AT3G50300,
AT3G50301, AT3G50337, AT3G50340, AT3G50350, AT3G50390, AT3G50400, AT3G50430, AT3G50505, AT3G50520, AT3G50540, AT3G50570, AT3G50580, AT3G50610, AT3G50620, AT3G50640, AT3G50650, AT3G50651, AT3G50674, AT3G50685, AT3G50690, AT3G50695, AT3G50710, AT3G50720, AT3G50730, AT3G50755,
AT3G50780, AT3G50790, AT3G50800, AT3G50835, AT3G50840, AT3G50850, AT3G50860, AT3G50880, AT3G50925, AT3G50990, AT3G51020, AT3G51050, AT3G51090, AT3G51100, AT3G51110, AT3G51135, AT3G51140, AT3G51150, AT3G51180, AT3G51190, AT3G51210, AT3G51220, AT3G51230, AT3G51238, AT3G51265,
AT3G51340, AT3G51350, AT3G51360, AT3G51370, AT3G51390, AT3G51400, AT3G51440, AT3G51500, AT3G51510, AT3G51530, AT3G51580, AT3G51620, AT3G51660, AT3G51670, AT3G51690, AT3G51710, AT3G51720, AT3G51730, AT3G51750, AT3G51760, AT3G51870, AT3G51890, AT3G51915, AT3G51930, AT3G51940,
AT3G51990, AT3G52030, AT3G52055, AT3G52070, AT3G52110, AT3G52170, AT3G52210, AT3G52260, AT3G52270, AT3G52302, AT3G52320, AT3G52330, AT3G52350, AT3G52360, AT3G52390, AT3G52440, AT3G52460, AT3G52470, AT3G52480, AT3G52500, AT3G52527, AT3G52550, AT3G52561, AT3G52565, AT3G52605,
AT3G52640, AT3G52690, AT3G52700, AT3G52710, AT3G52800, AT3G52870, AT3G52905, AT3G52920, AT3G52955, AT3G52957, AT3G52960, AT3G52980, AT3G52990, AT3G53040, AT3G53170, AT3G53190, AT3G53235, AT3G53250, AT3G53294, AT3G53330, AT3G53360, AT3G53380, AT3G53390, AT3G53470, AT3G53490,
AT3G53550, AT3G53600, AT3G53630, AT3G53640, AT3G53668, AT3G53680, AT3G53730, AT3G53740, AT3G53810, AT3G53830, AT3G53840, AT3G53890, AT3G53940, AT3G53950, AT3G53960, AT3G53970, AT3G53980, AT3G53990, AT3G54000, AT3G54070, AT3G54100, AT3G54120, AT3G54130, AT3G54160, AT3G54200,
AT3G54240, AT3G54270, AT3G54290, AT3G54310, AT3G54366, AT3G54400, AT3G54450, AT3G54460, AT3G54470, AT3G54680, AT3G54760, AT3G54780, AT3G54790, AT3G54800, AT3G54802, AT3G54823, AT3G54830, AT3G54940, AT3G54980, AT3G55020, AT3G55050, AT3G55060, AT3G55080, AT3G55140, AT3G55160,
AT3G55180, AT3G55230, AT3G55310, AT3G55390, AT3G55420, AT3G55430, AT3G55470, AT3G55540, AT3G55550, AT3G55590, AT3G55600, AT3G55605, AT3G55640, AT3G55646, AT3G55665, AT3G55670, AT3G55672, AT3G55677, AT3G55690, AT3G55700, AT3G55710, AT3G55720, AT3G55780, AT3G55840, AT3G55860,
AT3G55870, AT3G55890, AT3G55940, AT3G55960, AT3G56080, AT3G56130, AT3G56140, AT3G56210, AT3G56230, AT3G56250, AT3G56270, AT3G56275, AT3G56310, AT3G56360, AT3G56370, AT3G56420, AT3G56470, AT3G56480, AT3G56510, AT3G56520, AT3G56540, AT3G56600, AT3G56720, AT3G56730, AT3G56750,
AT3G56760, AT3G56870, AT3G56880, AT3G56900, AT3G57000, AT3G57020, AT3G57120, AT3G57170, AT3G57250, AT3G57310, AT3G57320, AT3G57340, AT3G57350, AT3G57400, AT3G57420, AT3G57450, AT3G57470, AT3G57480, AT3G57490, AT3G57540, AT3G57570, AT3G57580, AT3G57590, AT3G57620, AT3G57630,
AT3G57680, AT3G57710, AT3G57720, AT3G57730, AT3G57780, AT3G57790, AT3G57810, AT3G57830, AT3G57840, AT3G57850, AT3G57854, AT3G57880, AT3G57890, AT3G57940, AT3G57970, AT3G58020, AT3G58030, AT3G58050, AT3G58060, AT3G58080, AT3G58090, AT3G58110, AT3G58130, AT3G58165, AT3G58180,
AT3G58193, AT3G58240, AT3G58250, AT3G58270, AT3G58280, AT3G58310, AT3G58320, AT3G58330, AT3G58340, AT3G58370, AT3G58450, AT3G58480, AT3G58570, AT3G58600, AT3G58630, AT3G58640, AT3G58700, AT3G58760, AT3G58770, AT3G58800, AT3G58830, AT3G58920, AT3G58930, AT3G58940, AT3G58960,
AT3G58980, AT3G59020, AT3G59040, AT3G59052, AT3G59068, AT3G59070, AT3G59080, AT3G59110, AT3G59130, AT3G59170, AT3G59180, AT3G59210, AT3G59240, AT3G59270, AT3G59300, AT3G59310, AT3G59350, AT3G59415, AT3G59440, AT3G59455, AT3G59460, AT3G59470, AT3G59480, AT3G59500, AT3G59510,
AT3G59540, AT3G59610, AT3G59630, AT3G59660, AT3G59670, AT3G59680, AT3G59710, AT3G59730, AT3G59740, AT3G59765, AT3G59845, AT3G59850, AT3G59860, AT3G59870, AT3G59923, AT3G59930, AT3G59940, AT3G59950, AT3G60050, AT3G60060, AT3G60090, AT3G60110, AT3G60150, AT3G60180, AT3G60200,
AT3G60238, AT3G60245, AT3G60260, AT3G60270, AT3G60318, AT3G60320, AT3G60340, AT3G60420, AT3G60440, AT3G60450, AT3G60480, AT3G60490, AT3G60520, AT3G60540, AT3G60560, AT3G60580, AT3G60590, AT3G60610, AT3G60647, AT3G60670, AT3G60680, AT3G60690, AT3G60700, AT3G60710, AT3G60730,
AT3G60750, AT3G60760, AT3G60770, AT3G60780, AT3G60810, AT3G60920, AT3G60961, AT3G60972, AT3G60980, AT3G61010, AT3G61028, AT3G61035, AT3G61111, AT3G61118, AT3G61160, AT3G61260, AT3G61270, AT3G61300, AT3G61310, AT3G61320, AT3G61340, AT3G61360, AT3G61370, AT3G61389, AT3G61400,
AT3G61490, AT3G61540, AT3G61560, AT3G61660, AT3G61670, AT3G61678, AT3G61680, AT3G61690, AT3G61700, AT3G61720, AT3G61723, AT3G61770, AT3G61810, AT3G61820, AT3G61825, AT3G61826, AT3G61827, AT3G61840, AT3G61870, AT3G61900, AT3G61920, AT3G61930, AT3G61947, AT3G61962, AT3G61980,
AT3G62000, AT3G62040, AT3G62070, AT3G62097, AT3G62110, AT3G62140, AT3G62160, AT3G62180, AT3G62190, AT3G62260, AT3G62270, AT3G62280, AT3G62310, AT3G62330, AT3G62350, AT3G62360, AT3G62370, AT3G62380, AT3G62422, AT3G62510, AT3G62529, AT3G62570, AT3G62590, AT3G62620, AT3G62630,
AT3G62640, AT3G62650, AT3G62710, AT3G62730, AT3G62780, AT3G62790, AT3G62840, AT3G62850, AT3G62890, AT3G62900, AT3G62940, AT3G62970, AT3G63020, AT3G63052, AT3G63070, AT3G63210, AT3G63290, AT3G63320, AT3G63340, AT3G63390, AT3G63450, AT3G66654, AT4G00070, AT4G00090, AT4G00124,
AT4G00130, AT4G00232, AT4G00238, AT4G00290, AT4G00300, AT4G00305, AT4G00320, AT4G00342, AT4G00350, AT4G00390, AT4G00413, AT4G00420, AT4G00530, AT4G00560, AT4G00580, AT4G00600, AT4G00610, AT4G00695, AT4G00700, AT4G00750, AT4G00752, AT4G00753, AT4G00780, AT4G00890, AT4G00893,
AT4G00895, AT4G00905, AT4G00920, AT4G00940, AT4G00955, AT4G00960, AT4G00990, AT4G01000, AT4G01030, AT4G01110, AT4G01130, AT4G01140, AT4G01150, AT4G01200, AT4G01230, AT4G01280, AT4G01290, AT4G01310, AT4G01330, AT4G01340, AT4G01390, AT4G01400, AT4G01410, AT4G01455, AT4G01460,
AT4G01490, AT4G01530, AT4G01570, AT4G01575, AT4G01610, AT4G01650, AT4G01670, AT4G01700, AT4G01703, AT4G01730, AT4G01735, AT4G01790, AT4G01810, AT4G01860, AT4G01865, AT4G01870, AT4G01890, AT4G01897, AT4G01915, AT4G01920, AT4G01925, AT4G01935, AT4G01960, AT4G01975, AT4G02000,
AT4G02005, AT4G02010, AT4G02030, AT4G02090, AT4G02100, AT4G02110, AT4G02140, AT4G02160, AT4G02170, AT4G02180, AT4G02200, AT4G02220, AT4G02250, AT4G02300, AT4G02317, AT4G02325, AT4G02340, AT4G02370, AT4G02400, AT4G02405, AT4G02410, AT4G02420, AT4G02450, AT4G02465, AT4G02480,
AT4G02487, AT4G02489, AT4G02555, AT4G02580, AT4G02610, AT4G02650, AT4G02655, AT4G02660, AT4G02733, AT4G02740, AT4G02750, AT4G02760, AT4G02800, AT4G02820, AT4G02830, AT4G02840, AT4G02850, AT4G02900, AT4G02910, AT4G02920, AT4G03010, AT4G03030, AT4G03100, AT4G03113, AT4G03115,
AT4G03120, AT4G03150, AT4G03220, AT4G03230, AT4G03260, AT4G03292, AT4G03298, AT4G03300, AT4G03340, AT4G03370, AT4G03376, AT4G03380, AT4G03405, AT4G03420, AT4G03440, AT4G03443, AT4G03450, AT4G03470, AT4G03480, AT4G03530, AT4G03630, AT4G03720, AT4G03816, AT4G03820, AT4G03824,
AT4G03827, AT4G03870, AT4G03935, AT4G03965, AT4G04050, AT4G04070, AT4G04077, AT4G04150, AT4G04190, AT4G04200, AT4G04255, AT4G04270, AT4G04273, AT4G04296, AT4G04313, AT4G04315, AT4G04340, AT4G04392, AT4G04393, AT4G04426, AT4G04480, AT4G04495, AT4G04520, AT4G04590, AT4G04600,
AT4G04601, AT4G04630, AT4G04632, AT4G04690, AT4G04693, AT4G04730, AT4G04750, AT4G04760, AT4G04790, AT4G04880, AT4G04925, AT4G04953, AT4G04957, AT4G04960, AT4G04972, AT4G04980, AT4G04990, AT4G05018, AT4G05040, AT4G05071, AT4G05076, AT4G05090, AT4G05095, AT4G05136, AT4G05140,
AT4G05150, AT4G05160, AT4G05170, AT4G05220, AT4G05230, AT4G05280, AT4G05310, AT4G05340, AT4G05350, AT4G05370, AT4G05430, AT4G05460, AT4G05470, AT4G05475, AT4G05494, AT4G05540, AT4G05553, AT4G05556, AT4G05581, AT4G05585, AT4G05590, AT4G05595, AT4G06487, AT4G06497, AT4G06502,
AT4G06528, AT4G06534, AT4G06538, AT4G06549, AT4G06551, AT4G06553, AT4G06557, AT4G06558, AT4G06568, AT4G06569, AT4G06579, AT4G06592, AT4G06594, AT4G06598, AT4G06599, AT4G06611, AT4G06613, AT4G06614, AT4G06627, AT4G06635, AT4G06646, AT4G06676, AT4G06701, AT4G06744, AT4G06748,
AT4G06750, AT4G07408, AT4G07460, AT4G07480, AT4G07496, AT4G07507, AT4G07515, AT4G07516, AT4G07525, AT4G07605, AT4G07670, AT4G07675, AT4G07693, AT4G07770, AT4G07790, AT4G07820, AT4G07915, AT4G07940, AT4G07950, AT4G07965, AT4G07990, AT4G08020, AT4G08028, AT4G08033, AT4G08034,
AT4G08038, AT4G08053, AT4G08091, AT4G08134, AT4G08140, AT4G08145, AT4G08151, AT4G08160, AT4G08210, AT4G08220, AT4G08263, AT4G08264, AT4G08275, AT4G08336, AT4G08340, AT4G08345, AT4G08347, AT4G08351, AT4G08370, AT4G08380, AT4G08395, AT4G08410, AT4G08430, AT4G08450, AT4G08460,
AT4G08510, AT4G08530, AT4G08540, AT4G08550, AT4G08555, AT4G08570, AT4G08600, AT4G08610, AT4G08645, AT4G08650, AT4G08692, AT4G08695, AT4G08720, AT4G08740, AT4G08765, AT4G08780, AT4G08850, AT4G08868, AT4G08876, AT4G08895, AT4G08910, AT4G08949, AT4G08967, AT4G09040, AT4G09060,
AT4G09090, AT4G09110, AT4G09130, AT4G09150, AT4G09160, AT4G09190, AT4G09300, AT4G09316, AT4G09340, AT4G09360, AT4G09420, AT4G09430, AT4G09432, AT4G09450, AT4G09530, AT4G09565, AT4G09580, AT4G09587, AT4G09595, AT4G09630, AT4G09660, AT4G09670, AT4G09750, AT4G09760, AT4G09770,
AT4G09810, AT4G09830, AT4G09840, AT4G09850, AT4G09860, AT4G09870, AT4G09875, AT4G09880, AT4G09890, AT4G09920, AT4G09930, AT4G09970, AT4G10010, AT4G10050, AT4G10060, AT4G10130, AT4G10140, AT4G10150, AT4G10160, AT4G10170, AT4G10190, AT4G10201, AT4G10220, AT4G10270, AT4G10290,
AT4G10300, AT4G10320, AT4G10360, AT4G10370, AT4G10390, AT4G10410, AT4G10420, AT4G10430, AT4G10500, AT4G10507, AT4G10510, AT4G10520, AT4G10580, AT4G10600, AT4G10603, AT4G10620, AT4G10630, AT4G10695, AT4G10700, AT4G10720, AT4G10730, AT4G10750, AT4G10780, AT4G10800, AT4G10830,
AT4G10845, AT4G10860, AT4G10895, AT4G10910, AT4G10925, AT4G10930, AT4G10950, AT4G10955, AT4G10970, AT4G11000, AT4G11040, AT4G11100, AT4G11170, AT4G11175, AT4G11177, AT4G11211, AT4G11230, AT4G11270, AT4G11290, AT4G11300, AT4G11310, AT4G11320, AT4G11340, AT4G11350, AT4G11355,
AT4G11393, AT4G11405, AT4G11410, AT4G11430, AT4G11450, AT4G11500, AT4G11521, AT4G11550, AT4G11590, AT4G11610, AT4G11630, AT4G11642, AT4G11655, AT4G11730, AT4G11745, AT4G11750, AT4G11790, AT4G11810, AT4G11860, AT4G11870, AT4G11876, AT4G11900, AT4G11910, AT4G11911, AT4G11940
